microRNA set: mir-6637
Species: Gallus gallus
Database: miEAA, miRBase Family precursor

microRNAs (2):
- gga-mir-6637-1
- gga-mir-6637-2
